Organism: Mus musculus
Source: Mouse Genome Informatics, Mammalian Phenotype annotations of single-gene genotypes

Genes whose perturbation gives this phenotype (11):
- Stim1 (stromal interaction molecule 1): Stim1<tm1.1Pg>/Stim1<+> PMID:31666234
- Fst (follistatin): Fst<tm1Zuk>/Fst<+> PMID:20810712
- Cox7a2l (cytochrome c oxidase subunit 7A2 like): Cox7a2l<Gt(OST241316)Lex>/Cox7a2l<Gt(OST241316)Lex> PMID:23857330
- Wfikkn2 (WAP, follistatin/kazal, immunoglobulin, kunitz and netrin domain containing 2): Wfikkn2<tm1.1Sjl>/Wfikkn2<tm1.1Sjl> PMID:24019467
- Lmna (lamin A): Lmna<Gt(S7-1F1)Sor>/Lmna<Gt(S7-1F1)Sor> PMID:21818413
- Dmd (dystrophin, muscular dystrophy): Dmd<mdx>/Dmd<mdx> PMID:20304955
- Hif1an (hypoxia-inducible factor 1, alpha subunit inhibitor): Hif1an<tm1.2Rsjo>/Hif1an<tm1.2Rsjo> PMID:20399150
- Selenon (selenoprotein N): Selenon<tm1.2Mred>/Selenon<tm1.2Mred> PMID:21858002
- Mtm1 (X-linked myotubular myopathy gene 1): Mtm1<tm1Itl>/Y PMID:22068590
- H6pd (hexose-6-phosphate dehydrogenase (glucose 1-dehydrogenase)): H6pd<tm1Pmst>/H6pd<tm1Pmst> PMID:21106871
- Wfikkn1 (WAP, FS, Ig, KU, and NTR-containing protein 1): Wfikkn1<tm1.1Sjl>/Wfikkn1<tm1.1Sjl> PMID:24019467

Phenotype: decreased quadriceps weight
reduction in the weight of the group of four muscles (rectus femoris, vastus intermedius, vastus lateralis, and vastus medialis) which extend down the front of the thigh and are the major extensors of the knee joint
Identifier: MP:0010227
Synonyms: decreased quadriceps extensor weight; decreased quadriceps femoris weight; decreased quadriceps muscle weight; decreased quads weight; reduced quadriceps extensor weight; reduced quadriceps femoris weight
Parent terms: is a abnormal quadriceps weight
